# monocyte activation involved in immune response

Organism: Macaca mulatta
Source: Gene Ontology annotations
Aspect: biological process
Evidence codes: IEA electronic annotation

The change in morphology and behavior of a monocyte resulting from exposure to a cytokine, chemokine, cellular ligand, or soluble factor, leading to the initiation or perpetuation of an immune response.

Genes annotated directly (1):
- DYSF (dysferlin): involved in, IEA

Identifier: GO:0002280
Parent terms: is a myeloid cell activation involved in immune response; is a monocyte activation
